Organism: Xenopus tropicalis
Source: Gene Ontology annotations
Aspect: biological process
Evidence codes: IEA electronic annotation

Genes annotated directly (1):
- adrb1 (adrenoceptor beta 1): acts upstream of or within, IEA

Further genes annotated to more specific terms (1):
- adm (adrenomedullin)

GO term: positive regulation of heart contraction
Any process that activates or increases the frequency, rate or extent of heart contraction.
Identifier: GO:0045823
Synonyms: positive regulation of cardiac contraction; up regulation of heart contraction; up-regulation of heart contraction; upregulation of heart contraction
Parent terms: is a regulation of heart contraction; is a positive regulation of blood circulation
Regulates: positively regulates heart contraction
Child terms with annotated genes: positive regulation of heart rate (1)
